# Ala-tRNA(Thr) deacylase activity

Organism: Gallus gallus
Source: Gene Ontology annotations
Aspect: molecular function
Evidence codes: IDA direct assay; IEA electronic annotation

Catalysis of the reaction: L-alanyl-tRNA(Thr) + H2O = tRNA(Thr) + L-alanine + H+.

Genes annotated directly (1):
- DTD2 (D-tyrosyl-tRNA deacylase 2 (putative)): enables, IDA PMID:29410408; IEA

Identifier: GO:0106105
Synonyms: L-alanyl-tRNA(Thr) deacylase
Parent terms: is a aminoacyl-tRNA deacylase activity
